# histone H3 kinase activity

Organism: Arabidopsis thaliana
Source: Gene Ontology annotations
Aspect: molecular function
Evidence codes: IEA electronic annotation

Catalysis of the transfer of a phosphate group to a histone H3.

Genes annotated directly (1):
- AUR3 (ataurora3): enables, IEA

Further genes annotated to more specific terms (7):
- AT3G55650 (Pyruvate kinase family protein)
- AT3G55810 (Pyruvate kinase family protein)
- AT5G18190 (Protein kinase family protein)
- AUR1 (ataurora1)
- AUR2 (ataurora2)
- Haspin (Protein kinase superfamily protein)
- NIP5;1 (NOD26-like intrinsic protein 5;1)

Identifier: GO:0140996
Parent terms: is a histone kinase activity
Child terms with annotated genes: histone H3S10 kinase activity (3); histone H3T11 kinase activity (4); histone H3S28 kinase activity (1); histone H3T3 kinase activity (2)
